TG(24:0/20:5(5Z,8Z,11Z,14Z,17Z)/20:3n6)
Homo sapiens, Harmonizome dataset HMDB Metabolites of Enzymes

Link: http://www.hmdb.ca/metabolites/HMDB47641
Set type: metabolite
Association: protein-metabolite associations by manual literature curation
Measurement: association by literature curation

Genes (34):
- APOA1 (apolipoprotein A1)
- APOA4 (apolipoprotein A4)
- APOA5 (apolipoprotein A5)
- APOB (apolipoprotein B)
- APOC3 (apolipoprotein C3)
- APOE (apolipoprotein E)
- CD36 (CD36 molecule (CD36 blood group))
- CEL (carboxyl ester lipase)
- CES1 (carboxylesterase 1)
- CETP (cholesteryl ester transfer protein)
- CPT1A (carnitine palmitoyltransferase 1A)
- CPT1B (carnitine palmitoyltransferase 1B)
- CPT2 (carnitine palmitoyltransferase 2)
- DGAT1 (diacylglycerol O-acyltransferase 1)
- DGAT2 (diacylglycerol O-acyltransferase 2)
- LIPA (lipase A, lysosomal acid type)
- LIPC (lipase C, hepatic type)
- LIPE (lipase E, hormone sensitive type)
- LIPF (lipase F, gastric type)
- LIPG (lipase G, endothelial type)
- LPL (lipoprotein lipase)
- MGLL (monoglyceride lipase)
- MOGAT1 (monoacylglycerol O-acyltransferase 1)
- MOGAT2 (monoacylglycerol O-acyltransferase 2)
- MOGAT3 (monoacylglycerol O-acyltransferase 3)
- MTTP (microsomal triglyceride transfer protein)
- P4HB (prolyl 4-hydroxylase subunit beta)
- PLB1 (phospholipase B1)
- PNLIP (pancreatic lipase)
- PNLIPRP1 (pancreatic lipase related protein 1)
- PNLIPRP2 (pancreatic lipase related protein 2 (gene/pseudogene))
- PNPLA3 (patatin like domain 3, 1-acylglycerol-3-phosphate O-acyltransferase)
- PNPLA4 (patatin like domain 4, phospholipase and triacylglycerol lipase)
- SLC27A1 (solute carrier family 27 member 1)
